# PD181410

Organism: Homo sapiens
Source: Probes & Drugs

Targets (7):
- GRIN3A (glutamate ionotropic receptor NMDA type subunit 3A): biochemical pActivity 6.89
- GRIN2C (glutamate ionotropic receptor NMDA type subunit 2C): biochemical pActivity 6.89
- GRIN3B (glutamate ionotropic receptor NMDA type subunit 3B): biochemical pActivity 6.89
- GRIN2D (glutamate ionotropic receptor NMDA type subunit 2D): biochemical pActivity 6.89
- GRIN2A (glutamate ionotropic receptor NMDA type subunit 2A): biochemical pActivity 6.89
- GRIN1 (glutamate ionotropic receptor NMDA type subunit 1): biochemical pActivity 6.89
- GRIN2B (glutamate ionotropic receptor NMDA type subunit 2B): biochemical pActivity 6.89
